# abnormal midbrain morphology

Organism: Mus musculus
Source: Mouse Genome Informatics, Mammalian Phenotype annotations of single-gene genotypes

any structural anomaly associated with the brain region derived from the middle of the three cerebral vesicles of the embryo; this region controls sensory and motor functions in the adult, including eye movement and coordination of auditory and visual reflexes

Genes whose perturbation gives this phenotype (52):
- Ambra1 (autophagy/beclin 1 regulator 1): Ambra1<em1(IMPC)Bay>/Ambra1<em1(IMPC)Bay>
- Anapc15 (anaphase promoting complex C subunit 15): Anapc15<tm1.1(KOMP)Vlcg>/Anapc15<tm1.1(KOMP)Vlcg>
- Bag6 (BCL2-associated athanogene 6): Bag6<tm1Pmc>/Bag6<tm1Pmc> PMID:16287848
- Bbox1 (gamma-butyrobetaine hydroxylase 1): Bbox1<tm1b(KOMP)Wtsi>/Bbox1<tm1b(KOMP)Wtsi>
- Calu (calumenin): Calu<em1(IMPC)Tcp>/Calu<em1(IMPC)Tcp>
- Ccdc85c (coiled-coil domain containing 85C): Ccdc85c<hhy>/Ccdc85c<hhy> PMID:15283996
- Cdkn1c (cyclin dependent kinase inhibitor 1C): Cdkn1c<tm1Bbd>/Cdkn1c<tm1Bbd> PMID:14671317
- Cecr2 (CECR2, histone acetyl-lysine reader): Cecr2<tm2b(EUCOMM)Hmgu>/Cecr2<tm2b(EUCOMM)Hmgu>; Cecr2<tm2b(EUCOMM)Hmgu>/Cecr2<+>
- Erbb3 (erb-b2 receptor tyrosine kinase 3): Erbb3<tm1Gne>/Erbb3<tm1Gne> PMID:9362461
- Fgf8 (fibroblast growth factor 8): Fgf8<tm1.1Mrt>/Fgf8<tm1.2Mrt> PMID:9462741
- Fgfr1 (fibroblast growth factor receptor 1): Fgfr1<tm1Jrt>/Fgfr1<tm1Jrt> PMID:8001822
- Foxb1 (forkhead box B1): Foxb1<tm1Pgr>/Foxb1<tm1Pgr> PMID:9409663; Foxb1<tm1Pgr>/Foxb1<+> PMID:9409663
- Fuz (fuzzy planar cell polarity protein): Fuz<Gt(AN0439)Wtsi>/Fuz<Gt(AN0439)Wtsi> PMID:19877275
- Gas2l2 (growth arrest-specific 2 like 2): Gas2l2<tm1a(KOMP)Wtsi>/Gas2l2<tm1a(KOMP)Wtsi>
- Gbx2 (gastrulation brain homeobox 2): Gbx2<tm1.1Mrt>/Gbx2<tm1.1Mrt> PMID:9247335
- Gli3 (GLI-Kruppel family member GLI3): Gli3<Xt>/Gli3<Xt> PMID:18480159; Gli3<Xt>/Gli3<Xt> PMID:6049666; Gli3<tm1.1Alj>/Gli3<tm1.1Alj> PMID:18480159; 1 more
- Grid2 (glutamate receptor, ionotropic, delta 2): Grid2<Lc>/Grid2<Lc> PMID:9065501
- Grn (granulin): Grn<tm1.1Hiok>/Grn<+> PMID:34130995
- Hhat (hedgehog acyltransferase): Hhat<Tg(TFAP2A-cre)1Will>/Hhat<Tg(TFAP2A-cre)1Will> PMID:23055936
- Htt (huntingtin): Htt<tm7Mem>/Htt<tm7Mem> PMID:9398841; Htt<tm1Mem>/Htt<tm7Mem> PMID:9398841
- Ift88 (intraflagellar transport 88): Ift88<fxo>/Ift88<fxo> PMID:14603322
- Inpp5e (inositol polyphosphate-5-phosphatase E): Inpp5e<tm1.1(KOMP)Vlcg>/Inpp5e<tm1.1(KOMP)Vlcg>
- Kat2a (K(lysine) acetyltransferase 2A): Kat2a<tm2Roth>/Kat2a<tm2Roth> PMID:17325035
- Kif2a (kinesin family member 2A): Kif2a<tm1Noh>/Kif2a<tm1Noh> PMID:12887924
- Laptm4b (lysosomal-associated protein transmembrane 4B): Laptm4b<tm1e.1(KOMP)Wtsi>/Laptm4b<tm1e.1(KOMP)Wtsi>
- Lemd2 (LEM domain containing 2): Lemd2<Gt(DD0639)Wtsi>/Lemd2<Gt(DD0639)Wtsi> PMID:25790465
- Lrp6 (low density lipoprotein receptor-related protein 6): Lrp6<Gt(Ex187)Byg>/Lrp6<Gt(Ex187)Byg> PMID:11029008
- Mtor (mechanistic target of rapamycin kinase): Mtor<flat>/Mtor<flat> PMID:10079223
- Mycbp2 (MYC binding protein 2, E3 ubiquitin protein ligase): Mycbp2<tm1.1Adia>/Mycbp2<tm1.1Adia> PMID:17901218
- Naglu (alpha-N-acetylglucosaminidase (Sanfilippo disease IIIB)): Naglu<tm1Efn>/Naglu<tm1Efn> PMID:10588735
- Napa (N-ethylmaleimide sensitive fusion protein attachment protein alpha): Napa<hyh>/Napa<hyh> PMID:14575238
- Otx1 (orthodenticle homeobox 1): Otx1<tm1Asim>/Otx1<tm1Asim> PMID:8841200; Otx1<tm2(otd)Asim>/Otx1<tm2(otd)Asim> PMID:9521907
- Otx2 (orthodenticle homeobox 2): Otx2<tm1Sia>/Otx2<tm4Sia> PMID:11820816; Otx2<tm3Tlam>/Otx2<tm3Tlam> PMID:17980036
- Pax2 (paired box 2): Pax2<tm1Mbu>/Pax2<tm1Mbu> PMID:10934015; Pax2<1Neu>/Pax2<1Neu> PMID:8943028
- Pikfyve (phosphoinositide kinase, FYVE type zinc finger containing): Pikfyve<Gt(AT0926)Wtsi>/Pikfyve<Gt(AT0926)Wtsi> PMID:23047693
- Pitx3 (paired-like homeodomain transcription factor 3): Pitx3<ak>/Pitx3<ak> PMID:12655058
- Psph (phosphoserine phosphatase): Psph<tm1a(EUCOMM)Hmgu>/Psph<tm1a(EUCOMM)Hmgu>
- Pygo2 (pygopus 2): Pygo2<tm1b(EUCOMM)Wtsi>/Pygo2<tm1b(EUCOMM)Wtsi>
- Ranbp1 (RAN binding protein 1): Ranbp1<tm1b(KOMP)Wtsi>/Ranbp1<tm1b(KOMP)Wtsi>
- Rasa3 (RAS p21 protein activator 3): Rasa3<tm1b(KOMP)J>/Rasa3<tm1b(KOMP)J>
- Rpgrip1l (Rpgrip1-like): Rpgrip1l<tm1a(EUCOMM)Wtsi>/Rpgrip1l<tm1a(EUCOMM)Wtsi>
- Scrib (scribbled planar cell polarity): Scrib<tm1b(NCOM)Mfgc>/Scrib<tm1b(NCOM)Mfgc>
- Smad1 (SMAD family member 1): Smad1<tm1Rjle>/Smad1<+> PMID:15899870
- Smad9 (SMAD family member 9): Smad9<tm1Mwst>/Smad9<tm1Mwst> PMID:15899870
- Snx3 (sorting nexin 3): Snx3<tm1.1(KOMP)Vlcg>/Snx3<tm1.1(KOMP)Vlcg>
- Sos1 (SOS Ras/Rac guanine nucleotide exchange factor 1): Sos1<tm1Dlb>/Sos1<tm1Dlb> PMID:9030684
- Tulp3 (TUB like protein 3): Tulp3<tm1Jng>/Tulp3<tm1Jng> PMID:11406614; Tulp3<tm1Jng>/Tulp3<+> PMID:11406614
- Uchl5 (ubiquitin carboxyl-terminal esterase L5): Uchl5<Gt(OST447189)Lex>/Uchl5<Gt(OST447189)Lex> PMID:21048919
- Vac14 (Vac14 homolog (S. cerevisiae)): Vac14<Gt(RRP155)Byg>/Vac14<Gt(RRP155)Byg> PMID:17956977
- Vangl2 (VANGL planar cell polarity 2): Vangl2<Lp>/Vangl2<Lp> PMID:1138408
- Wnt1 (WNT family member 1): Wnt1<tm1Mrc>/Wnt1<tm1Mrc> PMID:2202907
- Zic3 (zinc finger protein of the cerebellum 3): Zic3<tm1Bca>/Zic3<tm1Bca> PMID:11959836; Zic3<tm1Bca>/Y PMID:11959836; Zic3<tm1Bca>/Zic3<+> PMID:11959836

Further genes annotated to more specific terms (104):
- Bicd2 (BICD cargo adaptor 2)
- Kdm2b (lysine (K)-specific demethylase 2B)
- Ngfr (nerve growth factor receptor (TNFR superfamily, member 16))
- Ccnf (cyclin F)
- Katnip (katanin interacting protein)
- Kat6b (K(lysine) acetyltransferase 6B)
- Pdzd8 (PDZ domain containing 8)
- Ap3b1 (adaptor-related protein complex 3, beta 1 subunit)
- oh (obstructive hydrocephalus)
- Il6 (interleukin 6)
- Trappc9 (trafficking protein particle complex 9)
- st (shaker-short)
- Lmx1b (LIM homeobox transcription factor 1 beta)
- Tubb2b (tubulin, beta 2B class IIB)
- Hydin (HYDIN, axonemal central pair apparatus protein)
- Dscam (DS cell adhesion molecule)
- Dkk1 (dickkopf WNT signaling pathway inhibitor 1)
- Ssbp3 (single-stranded DNA binding protein 3)
- Prkn (parkin RBR E3 ubiquitin protein ligase)
- Ppargc1a (peroxisome proliferative activated receptor, gamma, coactivator 1 alpha)
- Dync2i1 (dynein 2 intermediate chain 1)
- Smpd1 (sphingomyelin phosphodiesterase 1, acid lysosomal)
- Chrnb2 (cholinergic receptor nicotinic beta 2 subunit)
- Eef1d (eukaryotic translation elongation factor 1 delta)
- Hipk2 (homeodomain interacting protein kinase 2)
- Trim71 (tripartite motif-containing 71)
- Mid1 (midline 1)
- Hdc (histidine decarboxylase)
- Cntnap4 (contactin associated protein-like 4)
- Strbp (spermatid perinuclear RNA binding protein)
- Rnd3 (Rho family GTPase 3)
- Myo9a (myosin IXa)
- Tal2 (T cell acute lymphocytic leukemia 2)
- Smg9 (SMG9 nonsense mediated mRNA decay factor)
- Spp1 (secreted phosphoprotein 1)
- Tenm2 (teneurin transmembrane protein 2)
- Npas3 (neuronal PAS domain protein 3)
- Esr2 (estrogen receptor 2 (beta))
- Kcnq2 (potassium voltage-gated channel, subfamily Q, member 2)
- Dlg5 (discs large MAGUK scaffold protein 5)
- En2 (engrailed 2)
- Mks1 (MKS transition zone complex subunit 1)
- Kcnj6 (potassium inwardly-rectifying channel, subfamily J, member 6)
- Pou4f2 (POU domain, class 4, transcription factor 2)
- Lhx1 (LIM homeobox protein 1)
- Casp9 (caspase 9)
- Adh7 (alcohol dehydrogenase 7 (class IV), mu or sigma polypeptide)
- Hgs (HGF-regulated tyrosine kinase substrate)
- Lef1 (lymphoid enhancer binding factor 1)
- Six3 (sine oculis-related homeobox 3)
- Pcdha
- Nek1 (NIMA (never in mitosis gene a)-related expressed kinase 1)
- Ulk4 (unc-51-like kinase 4)
- Nodal (nodal growth differentiation factor)
- Dennd1a (DENN domain containing 1A)
- Pak1ip1 (PAK1 interacting protein 1)
- Dyrk1a (dual-specificity tyrosine phosphorylation regulated kinase 1a)
- Pla2g6 (phospholipase A2, group VI)
- Ntf3 (neurotrophin 3)
- Pomgnt1 (protein O-linked mannose beta 1,2-N-acetylglucosaminyltransferase)
- Csnk2a1 (casein kinase 2, alpha 1 polypeptide)
- Fkrp (fukutin related protein)
- Myh10 (myosin, heavy polypeptide 10, non-muscle)
- Usp14 (ubiquitin specific peptidase 14)
- Pign (phosphatidylinositol glycan anchor biosynthesis, class N)
- Cd247 (CD247 antigen)
- Vps35 (VPS35 retromer complex component)
- Hnrnph2 (heterogeneous nuclear ribonucleoprotein H2)
- Ireb2 (iron responsive element binding protein 2)
- Park7 (Parkinson disease (autosomal recessive, early onset) 7)
- Fgf17 (fibroblast growth factor 17)
- Cit (citron)
- Hsd17b7 (hydroxysteroid (17-beta) dehydrogenase 7)
- Foxc1 (forkhead box C1)
- Apc (APC, WNT signaling pathway regulator)
- Smarcb1 (SWI/SNF related BAF chromatin remodeling complex subunit B1)
- Lmnb1 (lamin B1)
- Nr4a2 (nuclear receptor subfamily 4, group A, member 2)
- Sptan1 (spectrin alpha, non-erythrocytic 1)
- Pax6 (paired box 6)
- Shh (sonic hedgehog signaling molecule)
- Gpr37 (G protein-coupled receptor 37)
- Bdnf (brain derived neurotrophic factor)
- Sod2 (superoxide dismutase 2, mitochondrial)
- Cfap206 (cilia and flagella associated protein 206)
- Dync2i2 (dynein 2 intermediate chain 2)
- Tmem67 (transmembrane protein 67)
- Rfx4 (regulatory factor X, 4 (influences HLA class II expression))
- Erf (Ets2 repressor factor)
- Apaf1 (apoptotic peptidase activating factor 1)
- Cripto (cripto, EGF-CFC family member)
- Aktip (AKT interacting protein)
- Cycs (cytochrome c, somatic)
- Suz12 (SUZ12 polycomb repressive complex 2 subunit)
- Rax (retina and anterior neural fold homeobox)
- L1cam (L1 cell adhesion molecule)
- hy1 (hydrocephalus 1)
- Unc5c (unc-5 netrin receptor C)
- En1 (engrailed 1)
- Magee2 (MAGE family member E2)
- Pax5 (paired box 5)
- Pou4f1 (POU domain, class 4, transcription factor 1)
- Tfap2d (transcription factor AP-2, delta)
- Hyou1 (hypoxia up-regulated 1)

Identifier: MP:0000897
Synonyms: abnormal mesencephalon morphology
Parent terms: is a abnormal brainstem morphology
Child terms with annotated genes: abnormal substantia nigra morphology (19); abnormal trigeminal V mesencephalic nucleus morphology (7); abnormal cerebral aqueduct morphology (29); abnormal tegmentum morphology (5); abnormal midbrain roof plate morphology (37); abnormal pretectal region morphology (3); absent midbrain (7); abnormal midbrain size (30); midbrain atrophy (2)
